microRNA set: ARHGDIA
Species: Mus musculus
Database: miEAA, miRTarBase mature

microRNAs (1):
- mmu-miR-200b-5p
